Organism: Mus musculus
Source: Enrichr library Allen Brain Atlas 10x scRNA 2021
Set type: marker genes of a cell type
Resource: https://portal.brain-map.org/

Up-regulated or higher (53):
Adcyap1r1, Arrb1, Azi2, Bcl9, Bean1, Bex4, Cbfb, Cdh4, Ctnnbip1, Daam1, Dock7, Eef1e1, Eeig2, Erp29, Fam3c, Fndc3a, Frmpd3, Galnt7, Gars1, Glce, Gm16083, Gnai2, Gsdme, Ifitm10, Kantr,
Lgals1, Lrp8, Fez1, Macroh2a1, Man2a2, Miga1, Nipal2, Nrip1, Nudc, Oprm1, Pde1c, Pgap1, Rab27b, Rab39a, Retreg1, Rgs9, Sema3a, Shroom2, Slc9a6, Spats2l, Spcs2, Sptb, Tbc1d9, Tmem126a, Ttc9,
Ubtd1, Ugdh, Vstm5

Down-regulated or lower (8):
Sox5 Msra Elmod1 Rprml Dpp10 Cdkl5 Clstn2 Nrcam

Gene set: Mouse 84 Sst
